Organism: Mus musculus
Source: miEAA, miRWalk GO mature

microRNAs (9):
mmu-miR-143-3p, mmu-miR-7b-5p, mmu-miR-145a-5p, mmu-miR-324-3p, mmu-miR-17-5p, mmu-miR-223-3p, mmu-miR-340-5p, mmu-miR-30e-5p, mmu-miR-297a-5p

microRNA set: GO0032230 positive regulation of synaptic transmission gabaergic
